Organism: Danio rerio
Source: Gene Ontology annotations
Aspect: biological process
Evidence codes: IBA biological aspect of ancestor; ISS sequence or structural similarity

Genes annotated directly (1):
- nsun3 (NOP2/Sun RNA methyltransferase 3): involved in, ISS; IBA

GO term: tRNA wobble base cytosine methylation
The process in which the base of cytosine at position 34 in the anticodon of a tRNA is post-transcriptionally methylated at the C5 position.
Identifier: GO:0002127
Synonyms: wobble position m5C biosynthesis
Parent terms: is a tRNA wobble cytosine modification; is a tRNA C5-cytosine methylation
